Organism: Arabidopsis thaliana
Source: AGRIS AtRegNet (part 3 of 5)

DAP-seq targets, PMID 27203113, continued:
AT3G29680, AT3G29725, AT3G29740, AT3G29755, AT3G29760, AT3G29767, AT3G29768, AT3G29771, AT3G29777, AT3G29778, AT3G29781, AT3G29785, AT3G29786, AT3G29787, AT3G29797, AT3G29820, AT3G30110, AT3G30120, AT3G30147, AT3G30170, AT3G30200, AT3G30212, AT3G30213, AT3G30230, AT3G30250,
AT3G30280, AT3G30300, AT3G30310, AT3G30335, AT3G30460, AT3G30520, AT3G30570, AT3G30705, AT3G30710, AT3G30712, AT3G30714, AT3G30715, AT3G30733, AT3G30737, AT3G30740, AT3G30742, AT3G30746, AT3G30750, AT3G30769, AT3G30790, AT3G30805, AT3G30813, AT3G30834, AT3G30838, AT3G30839,
AT3G30841, AT3G30849, AT3G30867, AT3G31023, AT3G31051, AT3G31395, AT3G31425, AT3G31915, AT3G31970, AT3G32030, AT3G32031, AT3G32040, AT3G32195, AT3G32240, AT3G32389, AT3G32445, AT3G32465, AT3G32896, AT3G32920, AT3G32940, AT3G33009, AT3G33055, AT3G33058, AT3G33072, AT3G33157,
AT3G33169, AT3G33205, AT3G33530, AT3G33555, AT3G39230, AT3G39935, AT3G41768, AT3G41979, AT3G42047, AT3G42050, AT3G42052, AT3G42054, AT3G42090, AT3G42120, AT3G42148, AT3G42150, AT3G42155, AT3G42190, AT3G42240, AT3G42256, AT3G42316, AT3G42320, AT3G42390, AT3G42542, AT3G42545,
AT3G42600, AT3G42610, AT3G42630, AT3G42646, AT3G42653, AT3G42656, AT3G42660, AT3G42710, AT3G42713, AT3G42714, AT3G42717, AT3G42722, AT3G42727, AT3G42766, AT3G42770, AT3G42780, AT3G42798, AT3G42810, AT3G42820, AT3G42830, AT3G42837, AT3G42850, AT3G42910, AT3G42927, AT3G42930,
AT3G42935, AT3G42950, AT3G43040, AT3G43060, AT3G43100, AT3G43110, AT3G43126, AT3G43148, AT3G43158, AT3G43220, AT3G43230, AT3G43240, AT3G43270, AT3G43290, AT3G43315, AT3G43320, AT3G43352, AT3G43357, AT3G43420, AT3G43430, AT3G43520, AT3G43524, AT3G43526, AT3G43546, AT3G43571,
AT3G43583, AT3G43586, AT3G43654, AT3G43670, AT3G43715, AT3G43726, AT3G43825, AT3G43828, AT3G43830, AT3G43840, AT3G43864, AT3G43880, AT3G43890, AT3G43930, AT3G43940, AT3G43955, AT3G43960, AT3G44000, AT3G44005, AT3G44050, AT3G44093, AT3G44100, AT3G44150, AT3G44190, AT3G44205,
AT3G44220, AT3G44264, AT3G44270, AT3G44325, AT3G44326, AT3G44330, AT3G44370, AT3G44390, AT3G44400, AT3G44428, AT3G44450, AT3G44510, AT3G44590, AT3G44610, AT3G44670, AT3G44700, AT3G44704, AT3G44705, AT3G44710, AT3G44716, AT3G44755, AT3G44765, AT3G44770, AT3G44800, AT3G44810,
AT3G44850, AT3G44940, AT3G44960, AT3G44970, AT3G44980, AT3G45050, AT3G45070, AT3G45090, AT3G45180, AT3G45190, AT3G45210, AT3G45220, AT3G45250, AT3G45260, AT3G45275, AT3G45285, AT3G45310, AT3G45320, AT3G45430, AT3G45530, AT3G45577, AT3G45630, AT3G45673, AT3G45680, AT3G45700,
AT3G45740, AT3G45755, AT3G45760, AT3G45770, AT3G45800, AT3G45830, AT3G45840, AT3G45850, AT3G45900, AT3G45940, AT3G46110, AT3G46206, AT3G46240, AT3G46260, AT3G46280, AT3G46360, AT3G46370, AT3G46382, AT3G46385, AT3G46400, AT3G46420, AT3G46430, AT3G46450, AT3G46470, AT3G46490,
AT3G46500, AT3G46540, AT3G46570, AT3G46610, AT3G46690, AT3G46730, AT3G46840, AT3G46850, AT3G46920, AT3G47000, AT3G47010, AT3G47040, AT3G47070, AT3G47080, AT3G47090, AT3G47110, AT3G47130, AT3G47150, AT3G47170, AT3G47180, AT3G47190, AT3G47200, AT3G47210, AT3G47295, AT3G47380,
AT3G47410, AT3G47490, AT3G47540, AT3G47560, AT3G47570, AT3G47580, AT3G47610, AT3G47660, AT3G47670, AT3G47680, AT3G47800, AT3G47910, AT3G48020, AT3G48030, AT3G48060, AT3G48070, AT3G48080, AT3G48115, AT3G48120, AT3G48185, AT3G48195, AT3G48235, AT3G48344, AT3G48370, AT3G48380,
AT3G48410, AT3G48440, AT3G48450, AT3G48460, AT3G48510, AT3G48550, AT3G48660, AT3G48745, AT3G48760, AT3G48800, AT3G48820, AT3G48840, AT3G48860, AT3G48960, AT3G48970, AT3G48980, AT3G49050, AT3G49051, AT3G49055, AT3G49100, AT3G49142, AT3G49162, AT3G49190, AT3G49210, AT3G49220,
AT3G49230, AT3G49270, AT3G49280, AT3G49305, AT3G49320, AT3G49340, AT3G49350, AT3G49400, AT3G49410, AT3G49440, AT3G49450, AT3G49490, AT3G49540, AT3G49550, AT3G49630, AT3G49640, AT3G49650, AT3G49710, AT3G49730, AT3G49744, AT3G49790, AT3G49796, AT3G49820, AT3G49832, AT3G49840,
AT3G49890, AT3G49910, AT3G49930, AT3G49950, AT3G50030, AT3G50050, AT3G50090, AT3G50130, AT3G50140, AT3G50150, AT3G50160, AT3G50170, AT3G50180, AT3G50200, AT3G50230, AT3G50250, AT3G50290, AT3G50300, AT3G50337, AT3G50340, AT3G50350, AT3G50370, AT3G50376, AT3G50380, AT3G50420,
AT3G50505, AT3G50590, AT3G50610, AT3G50650, AT3G50651, AT3G50674, AT3G50685, AT3G50690, AT3G50720, AT3G50730, AT3G50780, AT3G50800, AT3G50808, AT3G50835, AT3G50840, AT3G50850, AT3G51000, AT3G51050, AT3G51057, AT3G51090, AT3G51190, AT3G51238, AT3G51360, AT3G51370, AT3G51390,
AT3G51400, AT3G51500, AT3G51510, AT3G51540, AT3G51570, AT3G51580, AT3G51620, AT3G51632, AT3G51650, AT3G51660, AT3G51670, AT3G51710, AT3G51750, AT3G51760, AT3G51915, AT3G51930, AT3G51940, AT3G51950, AT3G51990, AT3G52030, AT3G52060, AT3G52110, AT3G52155, AT3G52170, AT3G52210,
AT3G52230, AT3G52250, AT3G52302, AT3G52350, AT3G52360, AT3G52440, AT3G52460, AT3G52470, AT3G52480, AT3G52490, AT3G52500, AT3G52520, AT3G52550, AT3G52565, AT3G52605, AT3G52640, AT3G52660, AT3G52700, AT3G52710, AT3G52760, AT3G52790, AT3G52870, AT3G52900, AT3G52920, AT3G52960,
AT3G52980, AT3G53075, AT3G53080, AT3G53190, AT3G53220, AT3G53235, AT3G53294, AT3G53330, AT3G53360, AT3G53370, AT3G53380, AT3G53470, AT3G53490, AT3G53550, AT3G53600, AT3G53650, AT3G53680, AT3G53730, AT3G53820, AT3G53830, AT3G53840, AT3G53890, AT3G53940, AT3G53950, AT3G53960,
AT3G53990, AT3G54000, AT3G54060, AT3G54100, AT3G54190, AT3G54200, AT3G54240, AT3G54250, AT3G54270, AT3G54290, AT3G54310, AT3G54410, AT3G54440, AT3G54450, AT3G54460, AT3G54470, AT3G54500, AT3G54530, AT3G54570, AT3G54680, AT3G54750, AT3G54760, AT3G54800, AT3G54802, AT3G54823,
AT3G54830, AT3G54925, AT3G54930, AT3G54940, AT3G54970, AT3G54980, AT3G55020, AT3G55060, AT3G55070, AT3G55080, AT3G55140, AT3G55160, AT3G55310, AT3G55350, AT3G55420, AT3G55470, AT3G55540, AT3G55550, AT3G55590, AT3G55640, AT3G55650, AT3G55672, AT3G55677, AT3G55700, AT3G55710,
AT3G55840, AT3G55870, AT3G55930, AT3G55960, AT3G56030, AT3G56050, AT3G56060, AT3G56120, AT3G56130, AT3G56140, AT3G56160, AT3G56250, AT3G56270, AT3G56275, AT3G56300, AT3G56310, AT3G56320, AT3G56360, AT3G56370, AT3G56408, AT3G56410, AT3G56430, AT3G56510, AT3G56520, AT3G56540,
AT3G56580, AT3G56590, AT3G56730, AT3G56740, AT3G56870, AT3G56890, AT3G56930, AT3G57030, AT3G57070, AT3G57120, AT3G57170, AT3G57200, AT3G57280, AT3G57310, AT3G57320, AT3G57340, AT3G57370, AT3G57400, AT3G57420, AT3G57450, AT3G57470, AT3G57540, AT3G57580, AT3G57600, AT3G57620,
AT3G57630, AT3G57680, AT3G57750, AT3G57790, AT3G57800, AT3G57810, AT3G57820, AT3G57840, AT3G57880, AT3G57940, AT3G57950, AT3G57958, AT3G57980, AT3G58030, AT3G58080, AT3G58090, AT3G58130, AT3G58140, AT3G58165, AT3G58180, AT3G58193, AT3G58260, AT3G58300, AT3G58320, AT3G58340,
AT3G58370, AT3G58380, AT3G58430, AT3G58450, AT3G58510, AT3G58570, AT3G58630, AT3G58640, AT3G58660, AT3G58690, AT3G58730, AT3G58760, AT3G58770, AT3G58800, AT3G58830, AT3G58900, AT3G58930, AT3G58975, AT3G59000, AT3G59040, AT3G59052, AT3G59068, AT3G59080, AT3G59110, AT3G59120,
AT3G59130, AT3G59170, AT3G59190, AT3G59200, AT3G59210, AT3G59230, AT3G59250, AT3G59270, AT3G59300, AT3G59310, AT3G59415, AT3G59430, AT3G59450, AT3G59470, AT3G59510, AT3G59590, AT3G59610, AT3G59620, AT3G59660, AT3G59765, AT3G59850, AT3G59860, AT3G59870, AT3G59880, AT3G59940,
AT3G59950, AT3G60050, AT3G60060, AT3G60080, AT3G60110, AT3G60150, AT3G60180, AT3G60200, AT3G60210, AT3G60238, AT3G60245, AT3G60260, AT3G60270, AT3G60290, AT3G60318, AT3G60340, AT3G60380, AT3G60420, AT3G60450, AT3G60510, AT3G60560, AT3G60580, AT3G60590, AT3G60670, AT3G60680,
AT3G60690, AT3G60700, AT3G60730, AT3G60780, AT3G60800, AT3G60805, AT3G60810, AT3G60920, AT3G60940, AT3G60972, AT3G60980, AT3G61010, AT3G61028, AT3G61160, AT3G61185, AT3G61198, AT3G61270, AT3G61290, AT3G61320, AT3G61389, AT3G61390, AT3G61400, AT3G61410, AT3G61420, AT3G61500,
AT3G61560, AT3G61670, AT3G61678, AT3G61680, AT3G61690, AT3G61700, AT3G61750, AT3G61755, AT3G61770, AT3G61790, AT3G61810, AT3G61825, AT3G61840, AT3G61870, AT3G61920, AT3G61960, AT3G62000, AT3G62040, AT3G62060, AT3G62120, AT3G62140, AT3G62160, AT3G62180, AT3G62190, AT3G62200,
AT3G62270, AT3G62310, AT3G62330, AT3G62350, AT3G62360, AT3G62370, AT3G62380, AT3G62510, AT3G62529, AT3G62580, AT3G62590, AT3G62630, AT3G62640, AT3G62710, AT3G62730, AT3G62850, AT3G62860, AT3G62940, AT3G63052, AT3G63070, AT3G63210, AT3G63233, AT3G63240, AT3G63320, AT3G63380,
AT3G63390, AT3G63445, AT3G63450, AT3G63460, AT3G66652, AT3G66654, AT4G00040, AT4G00070, AT4G00160, AT4G00200, AT4G00225, AT4G00236, AT4G00250, AT4G00305, AT4G00320, AT4G00342, AT4G00350, AT4G00356, AT4G00390, AT4G00413, AT4G00520, AT4G00590, AT4G00600, AT4G00651, AT4G00670,
AT4G00695, AT4G00810, AT4G00840, AT4G00890, AT4G00893, AT4G00905, AT4G00920, AT4G00940, AT4G00955, AT4G00990, AT4G01000, AT4G01090, AT4G01110, AT4G01150, AT4G01170, AT4G01180, AT4G01200, AT4G01210, AT4G01240, AT4G01245, AT4G01280, AT4G01290, AT4G01390, AT4G01410, AT4G01455,
AT4G01516, AT4G01575, AT4G01610, AT4G01650, AT4G01670, AT4G01703, AT4G01730, AT4G01735, AT4G01760, AT4G01780, AT4G01860, AT4G01865, AT4G01870, AT4G01897, AT4G01975, AT4G01985, AT4G02005, AT4G02090, AT4G02100, AT4G02110, AT4G02120, AT4G02140, AT4G02160, AT4G02170, AT4G02200,
AT4G02210, AT4G02300, AT4G02317, AT4G02340, AT4G02360, AT4G02370, AT4G02400, AT4G02405, AT4G02410, AT4G02420, AT4G02425, AT4G02465, AT4G02487, AT4G02555, AT4G02610, AT4G02650, AT4G02655, AT4G02690, AT4G02725, AT4G02740, AT4G02830, AT4G02900, AT4G02910, AT4G02940, AT4G02950,
AT4G03010, AT4G03020, AT4G03030, AT4G03100, AT4G03113, AT4G03150, AT4G03220, AT4G03260, AT4G03340, AT4G03370, AT4G03376, AT4G03380, AT4G03410, AT4G03420, AT4G03470, AT4G03505, AT4G03530, AT4G03540, AT4G03565, AT4G03600, AT4G03620, AT4G03670, AT4G03695, AT4G03723, AT4G03790,
AT4G03820, AT4G03827, AT4G03870, AT4G03873, AT4G03876, AT4G03912, AT4G03976, AT4G04050, AT4G04077, AT4G04120, AT4G04145, AT4G04150, AT4G04190, AT4G04273, AT4G04313, AT4G04380, AT4G04393, AT4G04402, AT4G04405, AT4G04426, AT4G04545, AT4G04547, AT4G04590, AT4G04601, AT4G04635,
AT4G04655, AT4G04680, AT4G04693, AT4G04730, AT4G04750, AT4G04760, AT4G04925, AT4G04940, AT4G04953, AT4G04960, AT4G04972, AT4G04980, AT4G05018, AT4G05040, AT4G05070, AT4G05071, AT4G05090, AT4G05095, AT4G05140, AT4G05145, AT4G05160, AT4G05170, AT4G05250, AT4G05310, AT4G05340,
AT4G05360, AT4G05400, AT4G05430, AT4G05470, AT4G05494, AT4G05540, AT4G05550, AT4G05584, AT4G05590, AT4G05620, AT4G05631, AT4G05632, AT4G06480, AT4G06497, AT4G06509, AT4G06522, AT4G06526, AT4G06534, AT4G06536, AT4G06538, AT4G06557, AT4G06568, AT4G06571, AT4G06579, AT4G06594,
AT4G06598, AT4G06599, AT4G06600, AT4G06613, AT4G06635, AT4G06636, AT4G06646, AT4G06648, AT4G06660, AT4G06674, AT4G06676, AT4G06700, AT4G06702, AT4G06736, AT4G06748, AT4G06750, AT4G07330, AT4G07408, AT4G07460, AT4G07496, AT4G07516, AT4G07517, AT4G07525, AT4G07747, AT4G07770,
AT4G07780, AT4G07790, AT4G07810, AT4G07825, AT4G07931, AT4G07935, AT4G07936, AT4G07940, AT4G07945, AT4G07965, AT4G07990, AT4G08022, AT4G08028, AT4G08033, AT4G08034, AT4G08035, AT4G08053, AT4G08090, AT4G08094, AT4G08145, AT4G08151, AT4G08210, AT4G08220, AT4G08250, AT4G08264,
AT4G08270, AT4G08280, AT4G08310, AT4G08336, AT4G08340, AT4G08345, AT4G08370, AT4G08380, AT4G08395, AT4G08450, AT4G08455, AT4G08460, AT4G08490, AT4G08510, AT4G08530, AT4G08540, AT4G08550, AT4G08570, AT4G08599, AT4G08600, AT4G08692, AT4G08695, AT4G08710, AT4G08765, AT4G08790,
AT4G08830, AT4G08850, AT4G08860, AT4G08868, AT4G08910, AT4G08940, AT4G08945, AT4G08967, AT4G08970, AT4G08995, AT4G09012, AT4G09060, AT4G09120, AT4G09130, AT4G09143, AT4G09440, AT4G09450, AT4G09520, AT4G09565, AT4G09587, AT4G09630, AT4G09649, AT4G09690, AT4G09700, AT4G09731,
AT4G09810, AT4G09860, AT4G09870, AT4G09880, AT4G09890, AT4G09930, AT4G09950, AT4G10030, AT4G10050, AT4G10070, AT4G10080, AT4G10130, AT4G10140, AT4G10150, AT4G10160, AT4G10210, AT4G10230, AT4G10280, AT4G10290, AT4G10300, AT4G10320, AT4G10400, AT4G10410, AT4G10420, AT4G10430,
AT4G10440, AT4G10470, AT4G10490, AT4G10500, AT4G10510, AT4G10520, AT4G10530, AT4G10540, AT4G10580, AT4G10600, AT4G10603, AT4G10620, AT4G10650, AT4G10695, AT4G10720, AT4G10730, AT4G10780, AT4G10790, AT4G10800, AT4G10810, AT4G10820, AT4G10845, AT4G10895, AT4G10910, AT4G10925,
AT4G10930, AT4G10970, AT4G11020, AT4G11040, AT4G11170, AT4G11175, AT4G11180, AT4G11190, AT4G11200, AT4G11211, AT4G11270, AT4G11290, AT4G11300, AT4G11320, AT4G11340, AT4G11350, AT4G11380, AT4G11390, AT4G11400, AT4G11440, AT4G11450, AT4G11500, AT4G11521, AT4G11610, AT4G11630,
AT4G11680, AT4G11690, AT4G11700, AT4G11730, AT4G11745, AT4G11770, AT4G11790, AT4G11800, AT4G11810, AT4G11860, AT4G11900, AT4G11911, AT4G11950, AT4G11970, AT4G11990, AT4G12000, AT4G12090, AT4G12115, AT4G12130, AT4G12135, AT4G12270, AT4G12290, AT4G12423, AT4G12432, AT4G12450,
AT4G12490, AT4G12500, AT4G12520, AT4G12540, AT4G12545, AT4G12640, AT4G12650, AT4G12670, AT4G12690, AT4G12700, AT4G12740, AT4G12770, AT4G12790, AT4G12810, AT4G12820, AT4G12830, AT4G12840, AT4G12870, AT4G12900, AT4G12915, AT4G12917, AT4G12980, AT4G13000, AT4G13010, AT4G13040,
AT4G13050, AT4G13100, AT4G13110, AT4G13150, AT4G13160, AT4G13170, AT4G13190, AT4G13200, AT4G13210, AT4G13215, AT4G13265, AT4G13270, AT4G13330, AT4G13360, AT4G13370, AT4G13400, AT4G13442, AT4G13445, AT4G13450, AT4G13470, AT4G13490, AT4G13495, AT4G13500, AT4G13540, AT4G13580,
AT4G13600, AT4G13611, AT4G13615, AT4G13680, AT4G13710, AT4G13780, AT4G13790, AT4G13840, AT4G13860, AT4G13960, AT4G13970, AT4G14020, AT4G14060, AT4G14090, AT4G14120, AT4G14135, AT4G14160, AT4G14165, AT4G14190, AT4G14200, AT4G14240, AT4G14250, AT4G14260, AT4G14270, AT4G14272,
AT4G14290, AT4G14300, AT4G14301, AT4G14310, AT4G14330, AT4G14342, AT4G14350, AT4G14360, AT4G14368, AT4G14385, AT4G14390, AT4G14415, AT4G14420, AT4G14610, AT4G14650, AT4G14720, AT4G14730, AT4G14740, AT4G14743, AT4G14746, AT4G14780, AT4G14805, AT4G14819, AT4G14905, AT4G14930,
AT4G14980, AT4G14990, AT4G15040, AT4G15075, AT4G15120, AT4G15165, AT4G15240, AT4G15242, AT4G15260, AT4G15390, AT4G15430, AT4G15450, AT4G15460, AT4G15545, AT4G15590, AT4G15620, AT4G15640, AT4G15680, AT4G15710, AT4G15730, AT4G15740, AT4G15810, AT4G15830, AT4G15840, AT4G15953,
AT4G15970, AT4G16008, AT4G16045, AT4G16080, AT4G16090, AT4G16100, AT4G16140, AT4G16141, AT4G16146, AT4G16150, AT4G16165, AT4G16190, AT4G16215, AT4G16220, AT4G16230, AT4G16235, AT4G16240, AT4G16267, AT4G16270, AT4G16330, AT4G16360, AT4G16380, AT4G16442, AT4G16447, AT4G16450,
AT4G16451, AT4G16465, AT4G16470, AT4G16530, AT4G16550, AT4G16560, AT4G16610, AT4G16640, AT4G16650, AT4G16660, AT4G16670, AT4G16680, AT4G16720, AT4G16745, AT4G16748, AT4G16750, AT4G16765, AT4G16807, AT4G16830, AT4G16850, AT4G16855, AT4G16870, AT4G16960, AT4G16980, AT4G17010,
AT4G17020, AT4G17085, AT4G17098, AT4G17100, AT4G17140, AT4G17150, AT4G17215, AT4G17250, AT4G17270, AT4G17310, AT4G17360, AT4G17390, AT4G17410, AT4G17440, AT4G17453, AT4G17470, AT4G17483, AT4G17520, AT4G17610, AT4G17620, AT4G17650, AT4G17680, AT4G17690, AT4G17700, AT4G17718,
AT4G17765, AT4G17780, AT4G17800, AT4G17810, AT4G17830, AT4G17840, AT4G17860, AT4G17900, AT4G17915, AT4G17940, AT4G17950, AT4G17960, AT4G17975, AT4G17990, AT4G18000, AT4G18060, AT4G18100, AT4G18110, AT4G18180, AT4G18205, AT4G18220, AT4G18250, AT4G18280, AT4G18282, AT4G18300,
AT4G18310, AT4G18320, AT4G18335, AT4G18380, AT4G18395, AT4G18425, AT4G18450, AT4G18570, AT4G18590, AT4G18660, AT4G18670, AT4G18690, AT4G18692, AT4G18725, AT4G18820, AT4G18840, AT4G18900, AT4G18940, AT4G18950, AT4G18970, AT4G19006, AT4G19045, AT4G19110, AT4G19112, AT4G19130,
AT4G19150, AT4G19160, AT4G19191, AT4G19220, AT4G19240, AT4G19360, AT4G19370, AT4G19390, AT4G19430, AT4G19450, AT4G19452, AT4G19500, AT4G19510, AT4G19570, AT4G19590, AT4G19610, AT4G19620, AT4G19633, AT4G19645, AT4G19720, AT4G19730, AT4G19740, AT4G19760, AT4G19780, AT4G19800,
AT4G19829, AT4G19865, AT4G19870, AT4G19880, AT4G19890, AT4G19920, AT4G19925, AT4G19930, AT4G19970, AT4G19980, AT4G20030, AT4G20040, AT4G20080, AT4G20100, AT4G20115, AT4G20200, AT4G20250, AT4G20290, AT4G20310, AT4G20320, AT4G20325, AT4G20330, AT4G20350, AT4G20390, AT4G20420,
AT4G20430, AT4G20460, AT4G20470, AT4G20700, AT4G20760, AT4G20810, AT4G20820, AT4G20830, AT4G20840, AT4G20880, AT4G20920, AT4G20970, AT4G20980, AT4G21060, AT4G21110, AT4G21170, AT4G21192, AT4G21213, AT4G21215, AT4G21323, AT4G21366, AT4G21445, AT4G21500, AT4G21520, AT4G21620,
AT4G21630, AT4G21640, AT4G21745, AT4G21820, AT4G21880, AT4G21890, AT4G21895, AT4G21903, AT4G21920, AT4G21970, AT4G22020, AT4G22030, AT4G22050, AT4G22066, AT4G22110, AT4G22185, AT4G22190, AT4G22212, AT4G22214, AT4G22217, AT4G22230, AT4G22235, AT4G22250, AT4G22280, AT4G22290,
AT4G22320, AT4G22380, AT4G22400, AT4G22470, AT4G22485, AT4G22490, AT4G22505, AT4G22520, AT4G22530, AT4G22545, AT4G22580, AT4G22592, AT4G22635, AT4G22650, AT4G22754, AT4G22760, AT4G22770, AT4G22800, AT4G22810, AT4G22820, AT4G22840, AT4G22860, AT4G22900, AT4G22980, AT4G23000,
AT4G23030, AT4G23040, AT4G23080, AT4G23120, AT4G23205, AT4G23215, AT4G23350, AT4G23364, AT4G23370, AT4G23440, AT4G23460, AT4G23490, AT4G23493, AT4G23500, AT4G23530, AT4G23540, AT4G23590, AT4G23610, AT4G23635, AT4G23720, AT4G23730, AT4G23740, AT4G23760, AT4G23770, AT4G23870,
AT4G23885, AT4G24060, AT4G24070, AT4G24130, AT4G24140, AT4G24160, AT4G24175, AT4G24200, AT4G24231, AT4G24265, AT4G24290, AT4G24340, AT4G24420, AT4G24430, AT4G24440, AT4G24480, AT4G24530, AT4G24550, AT4G24590, AT4G24600, AT4G24610, AT4G24710, AT4G24730, AT4G24750, AT4G24780,
AT4G24790, AT4G24805, AT4G24810, AT4G24830, AT4G24840, AT4G24860, AT4G24880, AT4G24910, AT4G24970, AT4G25020, AT4G25030, AT4G25070, AT4G25090, AT4G25170, AT4G25280, AT4G25320, AT4G25330, AT4G25370, AT4G25390, AT4G25550, AT4G25600, AT4G25660, AT4G25710, AT4G25719, AT4G25730,
AT4G25740, AT4G25790, AT4G25830, AT4G25870, AT4G25885, AT4G25920, AT4G25940, AT4G25980, AT4G26005, AT4G26010, AT4G26020, AT4G26030, AT4G26060, AT4G26120, AT4G26130, AT4G26180, AT4G26210, AT4G26280, AT4G26310, AT4G26340, AT4G26365, AT4G26375, AT4G26380, AT4G26410, AT4G26450,
AT4G26480, AT4G26483, AT4G26490, AT4G26540, AT4G26542, AT4G26582, AT4G26630, AT4G26710, AT4G26790, AT4G26820, AT4G26880, AT4G26940, AT4G26960, AT4G26980, AT4G27020, AT4G27190, AT4G27220, AT4G27250, AT4G27270, AT4G27290, AT4G27300, AT4G27390, AT4G27450, AT4G27510, AT4G27560,
AT4G27570, AT4G27580, AT4G27585, AT4G27597, AT4G27610, AT4G27640, AT4G27652, AT4G27657, AT4G27660, AT4G27720, AT4G27740, AT4G27790, AT4G27810, AT4G27870, AT4G27875, AT4G27900, AT4G28000, AT4G28005, AT4G28020, AT4G28030, AT4G28070, AT4G28080, AT4G28140, AT4G28150, AT4G28180,
AT4G28181, AT4G28260, AT4G28290, AT4G28310, AT4G28330, AT4G28350, AT4G28362, AT4G28400, AT4G28405, AT4G28410, AT4G28420, AT4G28450, AT4G28460, AT4G28550, AT4G28652, AT4G28670, AT4G28770, AT4G28790, AT4G28800, AT4G28815, AT4G28830, AT4G28840, AT4G28870, AT4G28890, AT4G28900,
AT4G28920, AT4G28960, AT4G29030, AT4G29050, AT4G29100, AT4G29103, AT4G29110, AT4G29240, AT4G29250, AT4G29260, AT4G29310, AT4G29360, AT4G29390, AT4G29490, AT4G29548, AT4G29560, AT4G29580, AT4G29650, AT4G29680, AT4G29690, AT4G29700, AT4G29760, AT4G29770, AT4G29780, AT4G29790,
AT4G29920, AT4G29980, AT4G29990, AT4G30030, AT4G30040, AT4G30060, AT4G30097, AT4G30130, AT4G30150, AT4G30170, AT4G30230, AT4G30330, AT4G30350, AT4G30380, AT4G30390, AT4G30400, AT4G30410, AT4G30460, AT4G30470, AT4G30490, AT4G30570, AT4G30620, AT4G30670, AT4G30680, AT4G30690,
AT4G30760, AT4G30820, AT4G30830, AT4G30900, AT4G30910, AT4G30970, AT4G30975, AT4G30990, AT4G30993, AT4G31010, AT4G31020, AT4G31060, AT4G31080, AT4G31100, AT4G31130, AT4G31140, AT4G31150, AT4G31180, AT4G31190, AT4G31196, AT4G31200, AT4G31210, AT4G31340, AT4G31350, AT4G31360,
AT4G31420, AT4G31430, AT4G31440, AT4G31450, AT4G31520, AT4G31530, AT4G31570, AT4G31615, AT4G31620, AT4G31630, AT4G31640, AT4G31650, AT4G31660, AT4G31680, AT4G31690, AT4G31760, AT4G31790, AT4G31830, AT4G31880, AT4G31890, AT4G31930, AT4G31960, AT4G31985, AT4G32050, AT4G32120,
AT4G32130, AT4G32140, AT4G32175, AT4G32272, AT4G32285, AT4G32290, AT4G32330, AT4G32342, AT4G32350, AT4G32360, AT4G32370, AT4G32390, AT4G32420, AT4G32440, AT4G32460, AT4G32470, AT4G32475, AT4G32480, AT4G32510, AT4G32560, AT4G32605, AT4G32610, AT4G32620, AT4G32640, AT4G32670,
AT4G32700, AT4G32760, AT4G32785, AT4G32790, AT4G32800, AT4G32870, AT4G32900, AT4G32910, AT4G32915, AT4G32920, AT4G32960, AT4G33080, AT4G33100, AT4G33160, AT4G33170, AT4G33180, AT4G33230, AT4G33280, AT4G33370, AT4G33390, AT4G33420, AT4G33500, AT4G33540, AT4G33550, AT4G33565,
AT4G33585, AT4G33620, AT4G33625, AT4G33660, AT4G33666, AT4G33700, AT4G33710, AT4G33720, AT4G33760, AT4G33820, AT4G33865, AT4G33870, AT4G33890, AT4G33905, AT4G33960, AT4G33970, AT4G34035, AT4G34065, AT4G34090, AT4G34103, AT4G34140, AT4G34170, AT4G34180, AT4G34215, AT4G34220,
AT4G34270, AT4G34310, AT4G34332, AT4G34360, AT4G34412, AT4G34450, AT4G34500, AT4G34540, AT4G34550, AT4G34560, AT4G34588, AT4G34600, AT4G34660, AT4G34750, AT4G34780, AT4G34800, AT4G34810, AT4G34880, AT4G34930, AT4G34950, AT4G34960, AT4G35030, AT4G35080, AT4G35120, AT4G35140,
AT4G35220, AT4G35240, AT4G35270, AT4G35320, AT4G35370, AT4G35500, AT4G35530, AT4G35680, AT4G35690, AT4G35730, AT4G35733, AT4G35750, AT4G35810, AT4G35820, AT4G35850, AT4G35880, AT4G35985, AT4G36010, AT4G36050, AT4G36080, AT4G36105, AT4G36120, AT4G36130, AT4G36150, AT4G36170,
AT4G36180, AT4G36210, AT4G36230, AT4G36370, AT4G36430, AT4G36440, AT4G36460, AT4G36500, AT4G36550, AT4G36560, AT4G36610, AT4G36648, AT4G36680, AT4G36750, AT4G36770, AT4G36808, AT4G36860, AT4G36925, AT4G36945, AT4G36970, AT4G36980, AT4G36988, AT4G37020, AT4G37022, AT4G37100,
AT4G37110, AT4G37130, AT4G37170, AT4G37180, AT4G37190, AT4G37220, AT4G37250, AT4G37280, AT4G37420, AT4G37480, AT4G37520, AT4G37550, AT4G37553, AT4G37560, AT4G37570, AT4G37620, AT4G37660, AT4G37690, AT4G37850, AT4G37860, AT4G37880, AT4G37895, AT4G37900, AT4G38020, AT4G38050,
AT4G38052, AT4G38060, AT4G38080, AT4G38090, AT4G38100, AT4G38215, AT4G38340, AT4G38350, AT4G38370, AT4G38480, AT4G38540, AT4G38545, AT4G38550, AT4G38650, AT4G38660, AT4G38670, AT4G38690, AT4G38710, AT4G38810, AT4G38932, AT4G38950, AT4G38980, AT4G39020, AT4G39040, AT4G39050,
AT4G39060, AT4G39110, AT4G39140, AT4G39160, AT4G39300, AT4G39380, AT4G39420, AT4G39530, AT4G39550, AT4G39560, AT4G39580, AT4G39700, AT4G39720, AT4G39756, AT4G39760, AT4G39820, AT4G39830, AT4G39838, AT4G39840, AT4G39860, AT4G39870, AT4G39880, AT4G39930, AT4G39952, AT4G39970,
AT4G40000, AT4G40011, AT4G40030, AT4G40045, AT4G40050, AT59, AT5G01015, AT5G01030, AT5G01130, AT5G01140, AT5G01160, AT5G01170, AT5G01200, AT5G01210, AT5G01215, AT5G01225, AT5G01230, AT5G01260, AT5G01320, AT5G01380, AT5G01390, AT5G01460, AT5G01470, AT5G01590, AT5G01610,
AT5G01660, AT5G01670, AT5G01710, AT5G01712, AT5G01715, AT5G01740, AT5G01760, AT5G01870, AT5G01881, AT5G01890, AT5G01910, AT5G01940, AT5G01960, AT5G01980, AT5G02000, AT5G02025, AT5G02050, AT5G02070, AT5G02080, AT5G02140, AT5G02220, AT5G02240, AT5G02330, AT5G02370, AT5G02430,
AT5G02440, AT5G02460, AT5G02530, AT5G02540, AT5G02550, AT5G02570, AT5G02580, AT5G02710, AT5G02760, AT5G02890, AT5G02920, AT5G02930, AT5G02980, AT5G03010, AT5G03020, AT5G03100, AT5G03120, AT5G03130, AT5G03204, AT5G03330, AT5G03377, AT5G03380, AT5G03406, AT5G03420, AT5G03430,
AT5G03440, AT5G03450, AT5G03460, AT5G03490, AT5G03495, AT5G03545, AT5G03580, AT5G03600, AT5G03610, AT5G03620, AT5G03660, AT5G03668, AT5G03700, AT5G03750, AT5G03775, AT5G03810, AT5G03837, AT5G03870, AT5G03980, AT5G04020, AT5G04045, AT5G04060, AT5G04160, AT5G04170, AT5G04250,
AT5G04267, AT5G04270, AT5G04310, AT5G04320, AT5G04390, AT5G04440, AT5G04460, AT5G04480, AT5G04500, AT5G04520, AT5G04550, AT5G04600, AT5G04610, AT5G04670, AT5G04690, AT5G04730, AT5G04760, AT5G04810, AT5G04830, AT5G04840, AT5G04860, AT5G04885, AT5G04920, AT5G05050, AT5G05060,
AT5G05100, AT5G05130, AT5G05140, AT5G05190, AT5G05200, AT5G05240, AT5G05250, AT5G05280, AT5G05282, AT5G05310, AT5G05320, AT5G05435, AT5G05530, AT5G05550, AT5G05600, AT5G05640, AT5G05657, AT5G05720, AT5G05750, AT5G05790, AT5G05820, AT5G05840, AT5G05880, AT5G05890, AT5G05910,
AT5G05965, AT5G06010, AT5G06050, AT5G06220, AT5G06260, AT5G06278, AT5G06350, AT5G06370, AT5G06400, AT5G06440, AT5G06470, AT5G06520, AT5G06540, AT5G06550, AT5G06560, AT5G06570, AT5G06580, AT5G06700, AT5G06730, AT5G06750, AT5G06800, AT5G06805, AT5G06830, AT5G06980, AT5G06990,
AT5G07020, AT5G07135, AT5G07150, AT5G07215, AT5G07310, AT5G07340, AT5G07360, AT5G07400, AT5G07430, AT5G07475, AT5G07505, AT5G07570, AT5G07571, AT5G07610, AT5G07620, AT5G07640, AT5G07650, AT5G07670, AT5G07675, AT5G07685, AT5G07730, AT5G07740, AT5G07790, AT5G07800, AT5G07820,
AT5G07860, AT5G07910, AT5G07950, AT5G07960, AT5G07970, AT5G07980, AT5G08010, AT5G08060, AT5G08075, AT5G08090, AT5G08110, AT5G08200, AT5G08230, AT5G08240, AT5G08250, AT5G08300, AT5G08310, AT5G08320, AT5G08390, AT5G08400, AT5G08415, AT5G08430, AT5G08440, AT5G08450, AT5G08480,
AT5G08500, AT5G08520, AT5G08535, AT5G08540, AT5G08565, AT5G08650, AT5G08660, AT5G08670, AT5G08680, AT5G08695, AT5G08720, AT5G08760, AT5G08770, AT5G09225, AT5G09443, AT5G09480, AT5G09560, AT5G09620, AT5G09770, AT5G09830, AT5G09840, AT5G09850, AT5G09880, AT5G09910, AT5G09940,
AT5G09960, AT5G10010, AT5G10020, AT5G10040, AT5G10060, AT5G10130, AT5G10160, AT5G10200, AT5G10210, AT5G10278, AT5G10310, AT5G10350, AT5G10390, AT5G10410, AT5G10420, AT5G10460, AT5G10525, AT5G10560, AT5G10570, AT5G10650, AT5G10660, AT5G10745, AT5G10880, AT5G10950, AT5G10970,
AT5G10980, AT5G11000, AT5G11010, AT5G11020, AT5G11070, AT5G11090, AT5G11140, AT5G11220, AT5G11225, AT5G11230, AT5G11240, AT5G11250, AT5G11360, AT5G11400, AT5G11412, AT5G11416, AT5G11490, AT5G11500, AT5G11570, AT5G11580, AT5G11600, AT5G11620, AT5G11640, AT5G11650, AT5G11700,
AT5G11730, AT5G11870, AT5G11880, AT5G11940, AT5G11970, AT5G11980, AT5G12010, AT5G12040, AT5G12120, AT5G12190, AT5G12270, AT5G12323, AT5G12350, AT5G12360, AT5G12400, AT5G12410, AT5G12420, AT5G12470, AT5G12850, AT5G12920, AT5G12950, AT5G12970, AT5G12980, AT5G13030, AT5G13070

Transcription factor: MYB31 (AT1G74650)
